Organism: Caenorhabditis elegans
Source: WormEnrichr library Coexpression Predicted GO Biological Process 2018
Set type: genes predicted for the term from their co-expression with genes already linked to it

Genes (200):
aat-1, ace-1, ace-3, acy-1, acy-3, aex-3, ajm-1, alg-1, apb-1, apg-1, apl-1, apm-1, aqp-2, asd-2, atf-2, atgp-1, B0198.3, bicd-1, blmp-1, bus-8, C05C8.7, C17H11.6, C56G2.4, casc-3, ccep-290,
cdh-3, cdk-14, ceh-20, ceh-22, ceh-34, ceh-48, ceh-6, chw-1, cog-1, col-121, col-76, cwn-2, D1005.2, daf-19, daf-6, deb-1, dep-1, dgn-1, dlg-1, dpy-10, dpy-14, dpy-17, dpy-2, dpy-3, dpy-31,
dpy-7, dre-1, dsh-1, dyc-1, dyf-19, dys-1, eat-16, ebax-1, eff-1, efn-2, egl-15, egl-19, egl-30, egl-44, egl-5, elt-3, elt-6, exc-5, exc-7, F11E6.8, F14B4.1, F43B10.1, F44A2.5, F47G4.4, F54D1.6,
fos-1, frm-2, frm-3, ftt-2, fut-8, gar-3, gid-2, gldi-7, glf-1, grdn-1, grh-1, hbl-1, his-71, hlb-1, iff-2, ift-81, ikb-1, jkk-1, jmjd-3.1, jph-1, K02G10.5, kal-1, kgb-1, kin-2, kin-20,
kin-29, klc-2, klp-11, ldb-1, let-4, let-653, lin-1, lin-17, lrch-1, mab-31, madd-2, madf-5, marc-4, mboa-1, mca-2, mec-6, mig-10, mig-15, mig-6, mlk-1, nab-1, nhr-31, nhx-5, nsy-4, pac-1,
pat-2, pat-4, peb-1, pfut-1, pha-4, plx-2, pmk-3, pptr-1, pros-1, ptb-1, ptp-3, ptr-4, ptrn-1, rfip-1, rgl-1, rhgf-2, ric-3, rpl-11.2, rrc-1, sad-1, sax-3, sdn-1, sdpn-1, sem-4, set-30,
shn-1, slo-1, sma-6, smp-1, snf-1, snf-11, soc-2, spc-1, stn-1, strm-1, sup-12, sup-37, syd-1, syd-2, syg-2, sym-2, tag-343, tmd-2, tni-1, tnt-3, toca-1, tsp-14, ttx-1, twf-2, twk-11,
twk-18, twk-31, uig-1, unc-112, unc-115, unc-129, unc-36, unc-43, unc-5, unc-52, unc-53, unc-6, unc-70, unc-82, unc-83, unc-96, unc-97, vab-23, vab-3, vab-9, Y53F4B.20, Y67D8C.9, zag-1, ZC190.4, zfh-2

Set: plasma membrane fusion (GO:0045026)
